Intrauterine infections
Homo sapiens, Enrichr library Rare Diseases AutoRIF ARCHS4 Predictions

Set type: genes associated with a disease
Resource: https://amp.pharm.mssm.edu/geneshot/

Genes (200):
ABCD1, ACSL1, ADA2, ADAM8, ADGRE2, ADORA2A, AMPD3, AOAH, AP5B1, APOBR, AQP9, ARAP1, ARHGAP27, ARRB2, BCL3, C1QA, C1QC, C3AR1, C5AR1, CASP5, CCR1, CCR5, CCRL2, CD14, CD163,
CD274, CD4, CD40, CD68, CEBPB, CHMP4B, CHST15, CLEC4E, CREG1, CSF1R, CSF2RB, CTSB, CTSH, CTSS, CTSZ, CXCL16, CXCL3, CYBA, CYBB, CYTH4, DHX58, EFHD2, EHBP1L1, EHD1, ELF4,
ELL, EMILIN2, FCER1G, FCGRT, FERMT3, FGR, FLVCR2, FMNL1, FTL, GBP2, GMIP, GNAI2, GPR132, GPR84, GPSM3, GRAMD1A, GRN, HCK, HCLS1, HELZ2, HK3, HLA-A, HLA-B, HLA-E, ICAM1,
IER3, IFI30, IFNGR2, IL10RA, IL17RA, IL1RN, IL27, IL6R, IRAK2, IRF1, IRF5, ITGAM, ITGAX, LACTB, LAMP1, LAPTM5, LCP2, LGALS9, LILRA6, LILRB1, LILRB2, LILRB3, LILRB4, LILRB5, LITAF,
LRRC25, LYN, MAN2B1, MAP2K3, MAPKAPK2, METRNL, MGAT1, MMP19, MMP9, MOB3C, MPEG1, MSC, MX2, MYO1F, MYO9B, NADK, NCF1, NCF1B, NCF1C, NCF2, NFAM1, NFKB1, NFKB2, NFKBIE, NINJ1,
NOD2, NPL, OASL, OGFR, OSCAR, PARP12, PFKFB3, PIK3AP1, PIK3R5, PILRA, PIM3, PLAUR, PLEK, PLEKHO1, PLEKHO2, PPP1R18, PRKCD, PSAP, PTAFR, RAB7B, RELB, RHOG, RIN3, RNF19B, RPS6KA1,
SBNO2, SECTM1, SIGLEC1, SIGLEC9, SIRPA, SLAMF7, SLC11A1, SLC15A3, SLC2A6, SLC43A2, SLC7A7, SMAP2, SOCS3, SOD2, SPHK1, SPI1, SQOR, SRC, STAB1, STAT6, STK40, STX11, STXBP2, SUSD6, TAP1,
TBXAS1, TCIRG1, THEMIS2, TICAM1, TLR2, TLR4, TLR8, TMBIM1, TMEM127, TNF, TNFAIP2, TNFRSF14, TNFRSF1B, TNFSF13, TNIP1, TOM1, TRAF1, TRIM25, TYMP, TYROBP, UNC93B1, VASP, VAV1, WAS, ZC3H12A
